Organism: Homo sapiens
Source: ChEA3 tissue library, other lower GI
Content: genes co-expressed with the factor in samples of this tissue

Co-expressed genes (300):
ALG10B PUS7L ZNF254 ZNF441 ZNF780B ZNF638 MAP3K1 ANGEL2 ZMYM2 MATR3 KANSL1L MTAP ATF2 MON2 PFN1P2 ZNF107 CHML RBM12B ZNF37BP ZNF493 G2E3 RBM26 ZBTB44 RPRD1A ZFYVE16
CBR4 TASOR PPIP5K2 DNAJB14 MARCHF7 CEP85L BRWD1 TRIM33 ZNF207 PTAR1 ZNF17 ZNF75D PTEN GGNBP1 UBE3A RC3H1 ZNF678 MIB1 ASB4 ZNF84 UBA6 ZNF680 SP3 PTPN4 SMARCAD1
CAPS2 SMC6 RANBP2 PCNX4 CREB1 PIAS2 HACE1 DZIP3 PDE7A XPO4 AEBP2 RNF138 IPO11 ZNF510 HNRNPU CPSF6 TOP2B CASD1 DMTF1 RBAK SMAD4 XPO1 PHC3 CDH12P2 ATR
RASA1 N4BP2L2 USP37 HAUS6 SF3B1 TMEM106B ZNF354C TIA1 ZNF248 ZNF37A LTN1 MFAP3 VPS54 KLHL7 PTBP2 PEX1 CHD1 UHRF2 PDE6C ZNF721 AKAP11 ICE2 NHLRC2 PIK3C3 LECT2
GEN1 TENT2 PAXBP1 CH17-64J14.4 ZNF780A NUP58 BCLAF1 CLOCK DGKH YTHDC2 ZNF12 DIS3 ZNF28 ZBTB1 HECTD2 MAP4K3 OXR1 SNX14 ZBTB41 ZDHHC17 ZNF709 G3BP1 THOC1 TAS2R14 SPAG9
NCBP1 RGPD6 SNX13 PRKD3 DDX17 MED13 MBTD1 EFCAB13 ATAD2B CCDC14 WRN ZBTB37 ATRX ZPBP2 NUFIP2 CCNC ZNF33A RICTOR ZNF644 MTX3 ZNF140 ZNF594 RFX3 USP45 HLTF
NKTR HTRA4 TAS2R20 MCM9 ZBTB11 USP33 ZNF484 ZNF117 ZNF300 WDR36 ZNF81 LNPEP ZC3H11A SMAD5 FUBP1 ATM SMARCA5 PCM1 LRP6 PRDM5 ZNF141 EFCAB7 ZNF43 AC000367.1 ZNF280D
GNPDA2 GABPA ZNF286A SENP6 ZNF655 TMEM168 TRIM23 ZFP62 KRABD5 INTS2 SCAF11 ATOSA CLK4 FANCM ZNF782 NFAT5 FAM13B OR11A1 BRAF MFN1 DDHD1 NSD3 RC3H2 ATF7IP POT1
CEP120 TOGARAM1 GPR137C KATNAL1 DPY19L2P1 PLEKHA8 WDR35 HECTD1 MKLN1 NPAP1 SFPQ RUFY2 PHF20L1 ZFP28 AGPS INTS6L PPP6R3 TEX35 SCFD1 ZNF41 LATS1 GPR180 ERI1 RSPRY1 SLC35A5
ZNF184 TIGD7 CAPN7 TUT4 TBL1XR1 PPM1L ZNF519 ZBED5 BNIP3P26 TPP2 ADAM22 MAP3K2 BRWD3 MRE11 GPBP1 TRNT1 MAP3K7 TPRXL CARF UBR3 NEDD1 NUDT13 ZDHHC21 RIF1 CPN2
FBXO3 ZMYM1 AC007000.10 ZNF443 IQCB1 PDS5A CRYZP1 SMCHD1 SUV39H2 CACUL1 ZNF420 ADAM28 WDR89 HYCC2 KRR1P1 PAN3 MAP4K5 OSBPL8 CHIC1 FNTA CEP95 POLI PRMT3 PABPC4L E2F5
BNIP3P40 EPC2 GPCPD1 MINDY3 RMP64 AACSP1 ZNF654 ZBTB33 ZYG11B TECRL TAS2R64P MORC3 MYSM1 FBXL4 RASA2 WDR41 FAM149B1 DELEC1 DHX15 KTN1 FBXO11 DPY19L4 ZNF24 ABCA11P MPHOSPH9

Transcription factor: ZNF736 (zinc finger protein 736)
